colorectal adenocarcinoma
Saccharomyces cerevisiae S288C, Alliance of Genome Resources disease annotations

A colorectal carcinoma that derives from epithelial cells of glandular origin.

Identifier: DOID:0050861
Synonyms: ADENOCARCINOMA OF THE LARGE INTESTINE
Parent terms: is a colorectal carcinoma; is a adenocarcinoma
Child terms with annotated genes: rectum adenocarcinoma (4); colon adenocarcinoma (21)
Evidence codes: IEA electronic annotation; ISS sequence or structural similarity

Associated genes (26):
- ARC35 (Arc35p): marker via orthology, IEA based on ARPC2 (Hsa)
- CDC21 (thymidylate synthase): marker via orthology, IEA based on Tyms (Rno)
- DIT2 (putative cytochrome P450): implicated via orthology, IEA based on CYP4F8 (Hsa)
- FRQ1 (frequenin): marker via orthology, IEA based on HPCA (Hsa)
- FUS3 (mitogen-activated serine/threonine-protein kinase FUS3): implicated via orthology, IEA based on MAPK1 (Hsa), MAPK3 (Hsa)
- GAT1 (Gat1p): implicated via orthology, IEA based on GATA6 (Hsa)
- GPX1 (glutathione peroxidase GPX1): implicated via orthology, IEA based on GPX4 (Hsa)
- GPX2 (glutathione peroxidase GPX2): implicated via orthology, IEA based on GPX4 (Hsa)
- GTT2 (glutathione transferase GTT2): implicated via orthology, IEA based on GSTT1 (Hsa)
- GZF3 (Gzf3p): implicated via orthology, IEA based on GATA6 (Hsa)
- HOG1 (mitogen-activated protein kinase HOG1): marker via orthology, IEA based on MAPK8 (Hsa)
- HYR1 (peroxiredoxin HYR1): implicated via orthology, IEA based on GPX4 (Hsa)
- KEX2 (kexin KEX2): implicated via orthology, IEA based on PCSK4 (Hsa)
- KSS1 (mitogen-activated serine/threonine-protein kinase KSS1): implicated via orthology, IEA based on MAPK1 (Hsa), MAPK3 (Hsa)
- MRK1 (putative serine/threonine protein kinase MRK1): marker via orthology, IEA based on GSK3B (Hsa)
- MUP1 (Mup1p): marker via orthology, IEA based on SLC7A5 (Hsa)
- RAD26 (DNA-dependent ATPase RAD26): marker via orthology, IEA based on ERCC6 (Hsa)
- RGS2 (GTPase-activating protein RGS2): implicated via orthology, IEA based on RGS5 (Hsa)
- RIM11 (serine/threonine protein kinase RIM11): marker via orthology, IEA based on GSK3B (Hsa)
- RNY1 (ribonuclease T2): implicated via orthology, IEA based on RNASET2 (Hsa)
- SFH1 (Sfh1p): marker via orthology, IEA based on SMARCB1 (Hsa)
- SNF5 (Snf5p): marker via orthology, IEA based on SMARCB1 (Hsa)
- STE6 (ATP-binding cassette a-factor transporter STE6): implicated via orthology, IEA based on ABCB1 (Hsa); IEA based on Abcb1b (Rno)
- TSC11 (TORC2 complex subunit TSC11): marker via orthology, IEA based on RICTOR (Hsa)
- UTP23 (rRNA-binding ribosome biosynthesis protein UTP23): implicated via orthology, IEA based on UTP23 (Hsa)
- YME1 (i-AAA protease YME1): implicated, ISS based on YME1L1 (Hsa) PMID:28356157

Further genes annotated to more specific terms (14):
- EFT1 (elongation factor 2)
- CYC8 (transcription regulator CYC8)
- NPL3 (mRNA-binding protein NPL3)
- ADE6 (phosphoribosylformylglycinamidine synthase)
- SMC2 (condensin subunit SMC2)
- FKH1 (forkhead family transcription factor FKH1)
- ECM18 (alpha/beta hydrolase family protein)
- EFT2 (elongation factor 2)
- MGT1 (methylated-DNA--protein-cysteine methyltransferase)
- ABF2 (DNA-binding protein ABF2)
- CLD1 (carboxylic ester hydrolase)
- HEM15 (ferrochelatase HEM15)
- PBS2 (mitogen-activated protein kinase kinase PBS2)
- ICT1 (lysophosphatidic acid acyltransferase ICT1)
